Organism: Mus musculus
Source: Mouse Genome Informatics, Mammalian Phenotype annotations of single-gene genotypes

Genes whose perturbation gives this phenotype (39):
- Fbxo2 (F-box protein 2): Fbxo2<tm1Hlp>/Fbxo2<tm1Hlp> PMID:17494702
- Slc25a13 (solute carrier family 25 (mitochondrial carrier, adenine nucleotide translocator), member 13): Slc25a13<hspn>/Slc25a13<hspn> PMID:29301908
- Fgfr3 (fibroblast growth factor receptor 3): Fgfr3<tm1Dor>/Fgfr3<tm1Dor> PMID:17117437
- Osbpl2 (oxysterol binding protein-like 2): Osbpl2<em1Cya>/Osbpl2<em1Cya> PMID:35041619
- Fgf20 (fibroblast growth factor 20): Fgf20<tm1.1Dor>/Fgf20<tm1.1Dor> PMID:22235191
- Jag1 (jagged 1): Jag1<Mhdahtu>/Jag1<+> PMID:11259677
- Myo15a (myosin XVA): Myo15a<sh2>/Myo15a<sh2> PMID:6889851; Myo15a<tm1.1Jebd>/Myo15a<tm1.1Jebd> PMID:26302205
- Eps8l2 (EPS8-like 2): Eps8l2<tm1Wma>/Eps8l2<tm1Wma> PMID:23918390
- Cdh23 (cadherin related 23 (otocadherin)): Cdh23<sals>/Cdh23<sals> PMID:19270079; Cdh23<v-bus>/Cdh23<v-bus> PMID:16281288
- Pax8 (paired box 8): Pax8<tm1Pgr>/Pax8<tm1Pgr> PMID:14981357
- Fgfr1 (fibroblast growth factor receptor 1): Fgfr1<tm6Jrt>/Fgfr1<tm6Jrt> PMID:12194867
- Wdpcp (WD repeat containing planar cell polarity effector): Wdpcp<cys40>/Wdpcp<cys40> PMID:24302887
- Mctp1 (multiple C2 domains, transmembrane 1): Mctp1<dwnd>/Mctp1<dwnd> PMID:30217595
- Mitf (melanogenesis associated transcription factor): Mitf<Mi-wh>/Mitf<Mi-wh> PMID:4392283; Mitf<Mi>/Mitf<Mi> PMID:4392283; Mitf<Mi>/Mitf<+> PMID:4392283; 1 more
- Slitrk6 (SLIT and NTRK-like family, member 6): Slitrk6<tm1.1Jaru>/Slitrk6<tm1.1Jaru> PMID:19936227
- Gpsm2 (G-protein signalling modulator 2 (AGS3-like, C. elegans)): Gpsm2<tm1a(EUCOMM)Wtsi>/Gpsm2<tm1a(EUCOMM)Wtsi> PMID:24135232
- pvt: pvt/pvt
- Lama2 (laminin, alpha 2): Lama2<dy>/Lama2<dy> PMID:12126936
- Ildr1 (immunoglobulin-like domain containing receptor 1): Ildr1<Gt(D178D03)Wrst>/Ildr1<Gt(D178D03)Wrst> PMID:25217574
- Mks1 (MKS transition zone complex subunit 1): Mks1<hlb614>/Mks1<hlb614> PMID:21045211
- Gfi1 (growth factor independent 1 transcription repressor): Gfi1<tm1Sho>/Gfi1<tm1Sho> PMID:12441305
- Myo7a (myosin VIIA): Myo7a<sh1>/Myo7a<sh1>
- Vangl2 (VANGL planar cell polarity 2): Vangl2<Lp>/Vangl2<tm1.2Mdea> PMID:22363783; Vangl2<tm1.2Mdea>/Vangl2<tm1.2Mdea> PMID:22363783
- Ush1c (USH1 protein network component harmonin): Ush1c<tm1Xzl>/Ush1c<tm1Xzl> PMID:20211154
- Mcoln3 (mucolipin 3): Mcoln3<Va>/Mcoln3<+>
- Ror2 (receptor tyrosine kinase-like orphan receptor 2): Ror2<tm1Ymi>/Ror2<tm1Ymi> PMID:18606138
- Sox2 (SRY (sex determining region Y)-box 2): Sox2<ysb>/Sox2<ysb> PMID:15846349
- Insc (INSC spindle orientation adaptor protein): Insc<tm1.2Cayo>/Insc<tm1.2Cayo> PMID:24135232
- Pcdh15 (protocadherin 15): Pcdh15<av-3J>/Pcdh15<av-3J> PMID:11124469; Pcdh15<av-6J>/Pcdh15<av-6J> PMID:16887306; Pcdh15<av-J>/Pcdh15<av-J> PMID:11124469; 2 more
- Cib2 (calcium and integrin binding family member 2): Cib2<tm1.1Aela>/Cib2<tm1.1Aela> PMID:29084757
- Chd7 (chromodomain helicase DNA binding protein 7): Chd7<Whi>/Chd7<+> PMID:15916118
- Loxhd1 (lipoxygenase homology domains 1): Loxhd1<sba>/Loxhd1<sba> PMID:19732867
- Ror1 (receptor tyrosine kinase-like orphan receptor 1): Ror1<tm1Ymi>/Ror1<tm1Ymi> PMID:27162350
- Casp3 (caspase 3): Casp3<mldy>/Casp3<mldy>
- Cm (coloboma deletion region): Cm/+ PMID:11259677
- Espn (espin): Espn<je>/Espn<je> PMID:1636414; Espn<je>/Espn<+> PMID:1636414
- Hes1 (hes family bHLH transcription factor 1): Hes1<tm1Fgu>/Hes1<tm1Fgu> PMID:11023859
- Chrna10 (cholinergic receptor, nicotinic, alpha polypeptide 10): Chrna10<tm1Jbou>/Chrna10<tm1Jbou> PMID:18077337
- Ednrb (endothelin receptor type B): Ednrb<s-l>/Ednrb<s-l> PMID:6049665

Further genes annotated to more specific terms (171):
Slc26a4, Apoe, Gabrb2, Prickle1, Tomt, Mir96, Slc19a2, Atp2b2, Baiap2l2, Lrp6, Naglu, Tshr, rda, nmf118, Barhl1, Ntrk2, m12Anu, Gpx1, Jag2, Gabrb3, Myo6, Strc, Marveld2, Map3k1, Lrrn1,
Ocm, Tmprss3, Vangl1, Whrn, Pou4f3, Gata3, Fscn2, Grxcr1, mix, Cc2d2a, Msrb3, Cobl, Thrb, Thra, Six1, Usp53, Dvl3, Gjb6, Cachd1, cir, Ngfr, Hr, Synj2, Kcnj10, Ercc1,
Kit, Atp6v1b1, Ntrk3, Tmie, Kcnq4, Hgf, Hoxb2, Tprn, Klhl18, Tmc1, Ripor2, Gsdme, Fzd4, Smpx, Mpv17, Elmod1, Bsn, Espnl, Ush2a, Nr2f1, Spry2, Tmem43, Scarb2, Dchs1, Acan,
Notch1, Grxcr2, Polg, Sun1, Slc26a5, Atoh1, Clic5, Myo3a, Gy, Nptn, Gabra5, Slc12a2, Calca, Esr2, Chrna9, Actb, Pou3f4, S1pr2, Nfkb1, Crsl, Mkks, Slc4a7, Wfs1, Fat4, Slc1a3,
Kcne1, Sod1, Ptk7, Kcnma1, Nog, Eps8, Pls1, Celsr1, Psap, Lmx1a, Gas2, Ndp, Slc12a6, Eya1, Cys1, Cldn14, Idua, Tecta, Bbs4, Alg10, Slc7a8, Slc7a14, Lhfpl5, Srrm4, Cacna1d,
Pdzd7, Elmod3, Tmtc4, Actg1, P2rx2, Adgrv1, Grid1, Mif, Cmah, Ap1g1, Slc17a8, Kcnq1, Tmem63b, Ercc6, Klc2, Pou1f1, Slc12a7, Cdkn2d, Pknox2, Cdc14a, Cldn11, Ptprq, Scrib, Cdkn1b, Rdx,
Cldn9, Atp8b1, Tub, Bbs1, Rest, Ucn, Emx2, Col11a1, Bdnf, Ppip5k2, Triobp, Otof, Hes5, Sec24b, Wbp2, Syne4, Igf1r, Ush1g, Clrn1, Ercc8, Slc44a2

Phenotype: abnormal cochlear hair cell morphology
any structural anomaly of the sensory epithelial cells of the cochlea; these cells are in synaptic contact with the auditory nerve
Identifier: MP:0002622
Synonyms: abnormal cochlea auditory hair cell morphology
Parent terms: is a abnormal organ of Corti morphology; is a abnormal hair cell morphology; is a abnormal cochlear sensory epithelium morphology
Child terms with annotated genes: cochlear hair cell degeneration (110); abnormal cochlear inner hair cell morphology (129); abnormal cochlear outer hair cell morphology (163); abnormal cochlear hair cell number (72); abnormal cochlear hair cell stereociliary bundle morphology (92); abnormal cochlear hair cell development (9)
